α-tocopherol degradation
Homo sapiens, Biocyc, Enrichment Map gene sets

Identifier: PWY-6377

Genes (1):
CYP4F2
